Gene list: SF3B6
Species: Homo sapiens
Database: Enrichr library huMAP
Set type: proteins that physically interact with the named protein or belong to its complex
Resource: http://proteincomplexes.org/

Genes (12):
SNRPB2, SNRPD1, SF3A1, CCDC97, SF3A3, DDX23, SF3A2, SF3B3, PRPF31, SF3B2, SF3B5, PHF5A
